Organism: Macaca mulatta
Source: Gene Ontology annotations
Aspect: biological process
Evidence codes: IEA electronic annotation

Genes annotated directly: involved in, IEA (4):
- COL4A1 (collagen type IV alpha 1 chain)
- CYP1B1 (cytochrome P450 family 1 subfamily B member 1)
- FZD4 (frizzled class receptor 4)
- LRP5 (LDL receptor related protein 5)

GO term: retinal blood vessel morphogenesis
The process whose specific outcome is the progression of a blood vessel of the retina over time, from its formation to the mature structure.
Identifier: GO:0061304
Parent terms: is a blood vessel morphogenesis; is a retina vasculature morphogenesis in camera-type eye
